Kinase: SRPK2 (SRSF protein kinase 2)
Organism: Homo sapiens
Source: KEA3, mentha library
Content: binding partners from mentha

Interacting proteins (461):
SRRM2, SNRNP70, APOBEC3C, PCF11, CCM2, ZNF529, SDR42E1, KANK2, KHDRBS1, MAP7D1, HTATSF1, PNISR, LUZP4, NOM1, GLRA4, YRDC, ERC1, BAZ1A, FOXK2, ISLR, SEC23B, SERPING1, TUBA1B, H2BC12, ZRANB2,
TRA2A, MAB21L2, LUC7L, USP39, MAP1S, NUCLEOLIN, FMNL1, GNGT2, RBM39, CALCOCO1, VRK1, SRSF8, GCC2, GGCX, HNRNPK, CLK1, ZSCAN12, STON1, ASL, ARHGAP12, HMGA1, SRC, MYCBP2, LUC7L2, CPSF7,
DNAJC8, RRP1B, ACIN1, PCBP1, SLC75A1, PPHLN1, PABPC4, CADPS2, HNRNPA3, SNRNP27, ANKFY1, TLE5, SNURF, EIF3A, TRUB1, YTHDC2, KCNN2, CD53, RBM15, SREK1, MACF1, HNRNPH2, AURKA, IFIT5, FCHO1,
SELENOS, DNAJB7, ZNF616, RBM8A, AKT1, YPEL3, FOXQ1, RBMX, LMO7, PHF6, HMGXB4, MMP23B, NXF1, SLFN5, FGF12, POLB, SRSF3, DNAH6, NADK, CCDC28A, YBX1, SAFB, LUC7L3, ZNF140, ALMS1,
SNRPN, ARRB2, ELAVL3, EGLN2, SBK1, PSMA3, EPS8L1, HNRNPCL1, ZNF321P, HMGN2, SNRPD1, DOCK3, CCDC86, XRCC5, CBX5, TTN, ABL1, ZC3H18, SLC17A6, MAP4, SLC13A2, BARD1, ZMAT4, DIDO1, NCK2,
EPB41L4A, ARL6IP4, ZC3H13, PKD1L2, TAF7L, WDR70, LCA5, CCDC88B, CLASP1, MACO1, NUP50, CHRNA5, OBI1, CLDN19, MIPOL1, CHEK2, LRRC52, RPL34, AP1M1, MIB2, AHCYL1, HNRNPC, IRS2, HBS1L, SRSF5,
VAC14, MRPS6, MAP3K20, JUN, SPEN, F5, SRSF11, ZFC3H1, RWDD2B, BUD13, RNPS1, TOGARAM1, NOLC1, CASK, HIRIP3, OCEL1, PSMD13, MATR3, CHD1L, GXYLT2, SNRPA, MARCHF10, EPB41L4B, SRSF6, UPF3B,
DDX50, MYO1E, MDC1, DDX6, TNIP2, RPL37, LMNA, GSE1, PPP1R13L, U2AF2, GBF1, FAM76B, TIPE2, MAPKAPK5, EIF4A3, ALDOA, CTNNBL1, DCAF10, ECT2, SERF1B, SEC16B, RSL1D1, ADAMTS18, ARFGEF3, PTPN22,
NUDT21, RBM23, AMER1, CUL3, TNS3, MTCL1, CBLN4, SART1, SYCP2, ZRSR2, UBE2E2, CLIC5, FAM90A1, DDX46, SGPL1, PRRC2C, KRT78, SMCHD1, DBF4B, MYO18B, RPS26, TCEANC2, MCOLN3, YWHAB, PNMA8B,
RPL41, ADAP1, TMSB10, TXN, SRSF9, MPP3, SRI, NPM2, OTOF, RABEP1, GABARAPL1, HOMER3, NSMCE4A, CLK2, CHTOP, ALPL, RIT2, TLE4, LDHC, NELFE, WDR24, BRD3, PTBP1, PPIL1, UBR4,
RSRP1, SRPK2, DROSHA, LRRN4CL, USP36, MZT2B, SRSF12, SON, PNN, PALLD, TOP1, ZNF234, DGCR8, ADGRG5, ZFP91, EPM2A, BCL9L, PRPF38B, ZFHX4, TNFRSF10C, SRSF2, ARSG, SCAF1, DDX39A, AKAP13,
PRRC2B, PLEKHA5, SDK2, SUPT16H, SNRPB, YTHDC1, GTF2E1, FIP1L1, NXT2, NGLY1, THRAP3, MAPRE1, TJP2, SRSF1, PRKAA1, DHX8, OR5A1, BAIAP2, FXR1, JMJD1C, RBBP6, SLAIN2, TPD52, PRPF38A, FGFR3,
MAGEB1, NSRP1, EIF4G1, ERBB3, NAGK, SIPA1L3, RPLP2, APP, NOP16, DDX39B, CLU, EPS8L3, BAG3, DRAP1, RASGRF1, GTPBP4, MAP7, ZMYM4, EPB41L1, NKAP, CACNG2, CHERP, EVI5L, RSRC2, UBD,
PPIA, ERCC3, WDR5, TDP2, TMPO, CAMSAP1, EIF4B, ESR1, CARHSP1, RRP1, DAW1, FOXN3, EFCAB12, ARGLU1, RIPK3, ADPRH, APEX1, RPL22, LMNB1, TMPRSS11A, ALKBH3, HNRNPA1, SRSF7, CDK12, NOP2,
PDCL3, ZNF592, U2AF1, MAST2, ZDHHC5, CEP170, GABARAP, MAPKAPK3, NSG1, MDK, BCLAF1, RPL39L, LRRC34, RRM2B, HOXB6, ARPC1B, LBR, RXFP1, FAM43A, CHUK, ENSA, ATAT1, SNRNP35, PDE7B, DDX21,
CLASRP, NTHL1, MYLIP, RNF4, SLTM, HMGN3, MAGOH, AMMECR1L, SNIP1, YBX3, FBXO24, PHLDB1, CRTC1, HERC3, NXPE4, CAND1, PELI1, ELP6, NTRK1, ACTG1, PRP4K, CDK13, CCDC97, DDX3X, CHD2,
KIF11, COIL, RPL13, ZCCHC17, ZSCAN9, CPSF6, HMCES, ENOX2, DNAH9, TRIP12, SRRM1, TMEM14A, MRPS11, PRRC2A, CDC42EP4, EED, DRG1, NGDN, SPDEF, HIVEP1, FOXL2, TRA2B, CSAG1, CDK7, HNRNPM,
ERN1, POLDIP3, RTF1, LCE3D, TRIM41, FCF1, CLASP2, SNRPC, CLK3, RBM19, RSRC1, ANKRD35, RIT1, SRSF10, PAK4, EIF1AY, ANK3, CLCNKA, SRXN1, LZTS2, CARD11, ACTB, ZNF593, VSTM2L, RBM15B,
DHX15, PABPC1, SRPK1, TCOF1, S100A4, VAV2, YPEL2, NOP53, C1orf35, FXR2, GHR
